GO term: negative regulation of protein localization
Species: Mus musculus
Database: Gene Ontology annotations
Description: Any process that stops, prevents or reduces the frequency, rate or extent of a protein localization.
Identifier: GO:1903828
Synonyms: down regulation of cellular protein localisation; down regulation of cellular protein localization; down-regulation of cellular protein localisation; down-regulation of cellular protein localization; downregulation of cellular protein localisation; downregulation of cellular protein localization
Parent terms: is a regulation of protein localization; is a negative regulation of biological process
Regulates: negatively regulates intracellular protein localization
Child terms with annotated genes: negative regulation of protein transport (151); negative regulation of protein localization to chromatin (10); negative regulation of protein localization to lysosome (2); negative regulation of protein localization to nucleus (57); negative regulation of protein localization to microtubule (5); negative regulation of protein localization to cilium (6); negative regulation of protein localization to mitochondrion (10); negative regulation of protein localization to cell periphery (38); negative regulation of protein localization to centrosome (4); negative regulation of protein localization to chromosome, telomeric region (1); negative regulation of protein localization to membrane (39); negative regulation of protein localization to endoplasmic reticulum (2); negative regulation of protein localization to endosome (1); negative regulation of protein localization to cell leading edge (1); negative regulation of protein localization to cell surface (12)
Aspect: biological process
Evidence codes: IDA direct assay; IMP mutant phenotype; ISO sequence orthology

Genes annotated directly (4):
- Gripap1 (GRIP1 associated protein 1): involved in, ISO
- Vps35 (VPS35 retromer complex component): involved in, IMP (has input Lamp2; has end location lysosome) PMID:26203154
- Ttbk2 (tau tubulin kinase 2): acts upstream of or within, IMP (occurs in fibroblast; negatively regulates intracellular protein localization) PMID:23141541
- Trp53inp2 (transformation related protein 53 inducible nuclear protein 2): acts upstream of or within, IDA (occurs in myotube; negatively regulates intracellular protein localization; has target end location autophagosome) PMID:24713655

Further genes annotated to more specific terms (264):
Ccn3, Madd, Tmbim1, Mcoln1, Ptger3, Csprs, Adipoq, Derl2, Anxa1, Abhd17a, Wwp2, Siah3, Sirt6, Txn1, Cd200, Fam3d, Mtor, Nr1h3, Ppp2r5a, Pde3b, Snx12, Ptpn11, Dclk1, Mest, Abhd17c,
Gopc, Erp29, Trim40, Ei24, Npff, Srcin1, Mup1, Dclk3, Apod, Rab11fip1, Pde4c, Srebf1, Snx3, Ywhab, Nos1, Gnaz, Frmd4a, Kcnj6, Ghrl, Epha5, Mup2, Eny2, Nf1, Ywhaz, Ift27,
Pkdcc, Sytl4, App, Maged1, Sirt1, Ctnna1, Dab2, Jak2, Mark3, Btf3, Ndfip1, Ankrd13a, 4930550C14Rik, Nmur1, Midn, Csk, Bcl2l1, Cyp51, Wnk4, Astn2, Chga, Rest, Stxbp5l, Mdfic, Ppp3cb,
Snx33, Klf7, Hmgcr, Tmem59, Adra2a, Bard1, Srrm3, Tbc1d1, Aurkb, Cdk9, Pde8b, Vcp, Fbxo4, Sfn, Rnf4, Fkbp1b, Prkaca, Abhd17b, Nfkbia, Mrap2, Foxo1, Pim3, Rab11fip3, Lzts2, Erlec1,
Sirt4, Spi1, Ins1, Cltc, Numb, Ptpmt1, Lats2, Rangap1, Rab23, Sergef, Cdkn2a, Rock2, Drd3, Ripor2, Map4k4, Leprot, Cdk2, Ghsr, Il12a, Grk2, Rragc, Nsfl1c, Tmed2, Kcnq1, Ube2j1,
Lyplal1, Derl3, Dnaja1, Cabp1, Abcc8, Ndufaf2, Fzd9, Mup3, Os9, Ubxn2b, Mapt, Irs1, Sp100, Lrrc15, Ufm1, Nmu, Gpm6b, Angpt1, Wnk3, Ap2m1, Mtnr1b, Fam76b, Pkig, Ins2, Lrrk2,
Idh2, Pias4, Lztfl1, Actn2, Commd1, Trim29, Kcnj11, Tax1bp3, Cldn18, Dclk2, Flcn, Hdac3, Sapcd2, Mup4, Neo1, Aldh7a1, Mup5, Naca, Rptor, Cd36, Fnip1, Rhoq, Lypd1, Vsnl1, Rhbdf2,
Drd2, Ppp3ca, Akap1, Ilrun, Chp1, Lypla1, Apoe, Akt1, Bag3, Hadh, Cops9, Uts2, Ngdn, Ifnb1, Irgm2, Rab11fip5, Ndfip2, Cdh1, Pfkl, Dph3, Tgfb1, Arf6, Mtnr1a, Hsph1, Mup11,
Ucp2, Ube2g2, Gbp4, Crhr2, Mrap, Macroh2a1, F2r, Sin3a, Gdi2, Prkaa1, Fermt1, Pkia, Abi3, Ubac2, Bag4, Il1b, Hnf4a, Pid1, Otud7b, Irgm1, Arrb1, Idua, Prkn, Acvr1c, Polr1a,
Ywhae, Drd4, Inpp5e, Picalm, Nin, Tgs1, Hectd1, Pde1c, Il12b, Plk2, Wnk1, Ddi2, Svip, Kcnb1, Ppm1f, Jagn1, Oprm1, Igtp, Yod1, Cdk5, Hdac1, Lats1, Rhbdf1, Gsk3b, Anxa5,
Psmd9, Ppfia1, Mfhas1, Syt4, Gnao1, Inhbb, Park7, Nedd4l, Tmem98, Map1a, Sumo1, Nol3, Adtrp, Rsad2
